# BALL-1

Organism: Homo sapiens
Source: Harmonizome dataset Sanger Dependency Map Cancer Cell Line Proteomics
Set type: cell line
Association: gene-cell line associations by differential expression of genes across cell lines
Measurement: protein expression by mass spectrometry

cell line derived from B-Lymphoblastic Leukemia Tumour (Cell Model Passports, SIDM00287)

Higher abundance (100):
PDLIM1, LIG1, EHD1, ATIC, MTPN, GTF2I, RNASEH2A, KDM4B, MBD1, DESI1, COMMD2, FCGBP, POLD3, VPS4B, DCK, CDV3, NCAPH, NUDT1, TMX3, HDHD2, SMC4, NUCLEOLIN, UCK2, PLS1, CAB39L,
PARP1, PMVK, DBNL, VIP, LRRC40, DHX57, CCDC50, PTMA, NUDCD3, LSM4, HMGCS1, SNRPE, SUB1, PSMC2, EVPL, NCAPD3, TXNL4A, HSD17B11, ARPIN, WASF2, POLD2, RARS2, LSM6, CDNF, GPATCH11,
TXNL1, NOSIP, EIF4E2, NIBAN2, COMMD3, UBE2T, COQ8B, FKBP5, IDI1, HIP1, UBL5, POU2F2, MIF, PDS5A, DNAAF5, LIMD1, IFI16, SWAP70, PDCD4, GUK1, MDP1, IRF2BP1, LOC105371474, UBE2I, PLD4,
ARHGAP17, POU3F4, POU2F1, SMC2, FAIM, LSM2, TBC1D22A, PPP1R2, UBA5, ACTR3, ARPC2, TPP2, HNRNPA1, ID3, IQSEC1, MBD2, CRYBG1, STK24, UBE2K, PTGS1, STK4, CSK, UCHL5, BCL2, PPP5C

Lower abundance (99):
AASTH16, ACTN1, AHSG, AK9, ALB, ARFRP1, ARL6IP1, AURKAIP1, BORCS6, CASK, CDK7, CENPQ, CHP1, CLPTM1L, CNPY2, CTSA, CYB5A, DBT, DPM1, ECE1, ENTPD1, EPCAM, ERGIC3, EVA1A, FAM177A1,
FASTKD2, FBXO5, FUCA2, GIPC1, GNA11, GNS, HARS2, HBS1L, HEBP1, HINT3, HMGN4, IFIT3, INSR, LAMP1, LIMA1, LMAN2L, LOC105374691, LOC105375484, LOC105375686, LRRC34, LYRM4, MAFF, MAP4K5, MRPS24, MTMR6,
NAA30, NADK2, NAGLU, NAT14, NAV1, NDUFA9, NDUFAF1, NOCT, NUP160, NUP37, PDIA3, PELP1, PEX16, PKN2, PODXL2, POFUT2, POLG2, PREB, PTPMT1, RAB5B, RAB8B, RABL3, RBMXL1, RBSN, RPS4Y1,
S100A10, SHCBP1, SLC23A3, SMPD4, SNX29, SPNS1, STOM, STX3, SUN1, TAMM41, TDRD5, TEX264, TMEM11, TMEM165, TMEM192, TMTC3, TRAM1, TRIO, TSC22D2, WRNIP1, XRN1, YES1, ZDHHC20, ZNF566

Link: https://cellmodelpassports.sanger.ac.uk/passports/SIDM00287
